GO term: adenylate cyclase-activating G protein-coupled receptor signaling pathway
Species: Rattus norvegicus
Database: Gene Ontology annotations
Description: A G protein-coupled receptor signaling pathway in which the signal is transmitted via the activation of adenylyl cyclase activity which results in an increase in the intracellular concentration of cyclic AMP (cAMP). This pathway is negatively regulated by phosphodiesterase, which cleaves cAMP and terminates the signaling.
Identifier: GO:0007189
Synonyms: adenylate cyclase-activating GPCR signaling pathway; G protein signaling, adenylate cyclase activating pathway; G protein signaling, adenylyl cyclase activating pathway; G protein signalling, adenylate cyclase activating pathway; G protein signalling, adenylyl cyclase activating pathway; G-protein signaling, adenylate cyclase activating pathway
Parent terms: is a adenylate cyclase-modulating G protein-coupled receptor signaling pathway
Child terms with annotated genes: adenylate cyclase-activating dopamine receptor signaling pathway (11); adenylate cyclase-activating serotonin receptor signaling pathway (5); ligand-independent adenylate cyclase-activating G protein-coupled receptor signaling pathway (2); adenylate cyclase-activating G protein-coupled bile acid receptor signaling pathway (3); adenylate cyclase-activating adrenergic receptor signaling pathway (13)
Aspect: biological process
Evidence codes: IBA biological aspect of ancestor; IDA direct assay; IEA electronic annotation; IMP mutant phenotype; ISO sequence orthology; ISS sequence or structural similarity; NAS non-traceable author statement; TAS traceable author statement

Genes annotated directly (52):
- Adcy8 (adenylate cyclase 8): involved in, IMP PMID:21046358; IBA; IEA; ISO
- Gpr119 (G protein-coupled receptor 119): involved in, IEA; IBA
- Mrgprgl1 (MAS related GPR family member G like 1): involved in, IEA
- Adcy1 (adenylate cyclase 1): involved in, IEA
- Adm2 (adrenomedullin 2): involved in, IDA PMID:14615490; IBA
- Tshr (thyroid stimulating hormone receptor): acts upstream of or within, ISO | involved in, ISS; IBA; ISO
- Adcy7 (adenylate cyclase 7): involved in, IMP PMID:19549762; IBA; IEA
- Galr1 (galanin receptor 1): involved in, IMP PMID:17143559
- Tac3 (tachykinin precursor 3): involved in, IDA PMID:1370820
- Calcrl (calcitonin receptor like receptor): acts upstream of or within, ISO | involved in, NAS PMID:21649645; IBA; ISO
- Adcyap1 (adenylate cyclase activating polypeptide 1): involved in, IDA (part of positive regulation of neuron projection development) PMID:18541665; IDA PMID:9603988; IEA; ISO
- Adrb2 (adrenoceptor beta 2): acts upstream of or within, ISO | involved in, IDA PMID:2153813; IEA
- Glp1r (glucagon-like peptide 1 receptor): involved in, IMP PMID:8612565; ISS; IBA; IEA; 1 more
- Galr2 (galanin receptor 2): involved in, IMP PMID:17143559
- Tac1 (tachykinin, precursor 1): involved in, IDA PMID:1370820
- Nme2 (NME/NM23 nucleoside diphosphate kinase 2): involved in, IMP PMID:17363702
- Adcy6 (adenylate cyclase 6): involved in, ISS; IBA; ISO
- Gpr4 (G protein-coupled receptor 4): involved in, ISS; IBA; IEA; ISO
- Rxfp1 (relaxin family peptide receptor 1): involved in, IMP PMID:15566402; IBA
- Gnas (GNAS complex locus): acts upstream of or within, ISO | involved in, IMP PMID:12486122; IDA PMID:15579502; IDA PMID:16967511; IDA PMID:17010343; 2 more
- Tacr1 (tachykinin receptor 1): involved in, IDA PMID:1370820; IEA; ISO
- Ghrh (growth hormone releasing hormone): acts upstream of or within, ISO | involved in, IDA PMID:12446584; IEA; ISO
- Htr4 (5-hydroxytryptamine receptor 4): involved in, IMP PMID:7796807; ISO
- Vip (vasoactive intestinal peptide): involved in, IDA PMID:9603988; IEA; ISO
- Adora2a (adenosine A2a receptor): acts upstream of or within, ISO | involved in, IMP PMID:16478979; IBA; IEA; ISO
- Crhr1 (corticotropin releasing hormone receptor 1): involved in, IDA PMID:15932935; ISS; IBA; IEA; 1 more
- Drd5 (dopamine receptor D5): acts upstream of or within, IDA PMID:1831904; ISO | involved in, IEA; ISO
- Pth1r (parathyroid hormone 1 receptor): acts upstream of or within, ISO | involved in, IDA PMID:19608645; IBA; IEA; ISO
- Gpr26 (G protein-coupled receptor 26): involved in, ISS; IBA; IEA; ISO
- Pth (parathyroid hormone): acts upstream of or within, IDA PMID:9832460; ISO | involved in, IMP PMID:11604398; IBA; ISO
- Gnai2 (G protein subunit alpha i2): involved in, IMP PMID:27912212
- Calca (calcitonin-related polypeptide alpha): acts upstream of or within, ISO | involved in, IBA; IEA; ISO
- Gnal (G protein subunit alpha L): acts upstream of or within, ISO
- Adcy2 (adenylate cyclase 2): involved in, IDA PMID:7761832; IBA
- Rxfp2 (relaxin family peptide receptor 2): acts upstream of or within, ISO
- Adcy9 (adenylate cyclase 9): acts upstream of or within, ISO | involved in, IBA; IEA; ISO
- Tacr3 (tachykinin receptor 3): involved in, IDA PMID:1370820
- Htr5a (5-hydroxytryptamine receptor 5A): acts upstream of or within, ISO
- Tacr2 (tachykinin receptor 2): involved in, IDA PMID:1370820
- Rapgef4 (Rap guanine nucleotide exchange factor 4): acts upstream of or within, ISO | involved in, ISO
- Ghrhr (growth hormone releasing hormone receptor): acts upstream of or within, ISO | involved in, IBA; IEA; ISO
- Rit2 (Ras-like without CAAX 2): involved in, IMP (part of positive regulation of neuron projection development) PMID:18541665
- Fshr (follicle stimulating hormone receptor): involved in, IDA PMID:16598027; IDA PMID:2126341; IBA
- Pthlh (parathyroid hormone-like hormone): acts upstream of or within, ISO | involved in, IDA PMID:3175653; IBA
- Adgrf1 (adhesion G protein-coupled receptor F1): acts upstream of or within, ISO | involved in, IBA; ISO
- Calcr (calcitonin receptor): acts upstream of or within, ISO | involved in, IBA; ISO
- Mrgprg (MAS related GPR family member G): involved in, IEA
- Gcgr (glucagon receptor): involved in, IDA PMID:15459251; TAS PMID:8386505; IBA; ISO
- Adrb3 (adrenoceptor beta 3): acts upstream of or within, ISO | involved in, IDA PMID:1684635; IEA
- Adrb1 (adrenoceptor beta 1): acts upstream of or within, ISO | involved in, IEA
- Adcy3 (adenylate cyclase 3): involved in, ISS; IBA; ISO
- Adcy5 (adenylate cyclase 5): acts upstream of or within, ISO | involved in, IMP PMID:19549762; ISS; IBA; ISO

Genes annotated directly: acts upstream of or within, ISO | involved in, IBA (5):
- S1pr4 (sphingosine-1-phosphate receptor 4)
- Ucn3 (urocortin 3)
- Adora2b (adenosine A2B receptor)
- Gna13 (G protein subunit alpha 13)
- Gnaq (G protein subunit alpha q)

Genes annotated directly: involved in, IEA; ISO (12):
Abca1, Adgrg5, Cxcl9, Drd1, Gipr, Gpha2, Gpr62, Gprc6a, Mrgprd, Mrgpre, Or4m1, Rap1a

Genes annotated directly: involved in, IBA (26):
Adcy4 Adgrf2 Adgrf3 Adgrf4 Adgrf5 Calcb Cnr1 Cnr2 Gpr12 Gpr157 Gpr6 Lpar1 Lpar3 Prkacb Prkar1b Prkar2a Prkar2b Ptger1 Ptger3 Ptgfr S1pr1 S1pr2 S1pr3 S1pr5 Tbxa2r
Ucn2

Genes annotated directly: involved in, ISS; IEA; ISO (9):
Adcyap1r1 Avpr2 Cxcl10 Ffar4 Or6a2 Sct Taar5 Taar6 Vipr1

Genes annotated directly: involved in, IBA; ISO (9):
Adgrd1, Adgrg6, Adm, Gpr3, Lhcgr, Mc4r, Prkaca, Prkar1a, Ptger4

Genes annotated directly: involved in, ISO (26):
- Adgrg4 (adhesion G protein-coupled receptor G4)
- Adgrl3 (adhesion G protein-coupled receptor L3)
- Adra2a (adrenoceptor alpha 2A)
- Agt (angiotensinogen)
- App (amyloid beta precursor protein)
- Crhr2 (corticotropin releasing hormone receptor 2)
- Cxcl11 (C-X-C motif chemokine ligand 11)
- Cxcr3 (C-X-C motif chemokine receptor 3)
- Dgkq (diacylglycerol kinase, theta)
- Fbn1 (fibrillin 1)
- Gcg (glucagon)
- Gip (gastric inhibitory polypeptide)
- Gphb5 (glycoprotein hormone subunit beta 5)
- Gpr68 (G protein-coupled receptor 68)
- Iapp (islet amyloid polypeptide)
- Mas1 (MAS1 proto-oncogene, G protein-coupled receptor)
- Mc2r (melanocortin 2 receptor)
- Olr1469 (olfactory receptor Olr1469)
- Or1a1 (olfactory receptor family 1 subfamily A member 1)
- Or1ad5 (olfactory receptor family 1 subfamily AD member 5)
- Pomc (proopiomelanocortin)
- Ramp1 (receptor activity modifying protein 1)
- Ramp2 (receptor activity modifying protein 2)
- Ramp3 (receptor activity modifying protein 3)
- Rap1b (RAP1B, member of RAS oncogene family)
- Trh (thyrotropin releasing hormone)

Genes annotated directly: involved in, IBA; IEA; ISO (8):
- Gpr65 (G-protein coupled receptor 65)
- Mc1r (melanocortin 1 receptor)
- Mc5r (melanocortin 5 receptor)
- Mc3r (melanocortin 3 receptor)
- Gal (galanin and GMAP prepropeptide)
- Gpr161 (G protein-coupled receptor 161)
- Ptgir (prostaglandin I2 receptor)
- Ptger2 (prostaglandin E receptor 2)

Genes annotated directly: involved in, ISS; ISO (11):
- Pf4 (platelet factor 4)
- Taar1 (trace-amine-associated receptor 1)
- Vipr2 (vasoactive intestinal peptide receptor 2)
- Opn4 (opsin 4)
- Olr59 (olfactory receptor 59)
- Adissp (adipose secreted signaling protein)
- Sctr (secretin receptor)
- Tcp11 (t-complex 11)
- Taar9 (trace amine-associated receptor 9)
- Adgrg2 (adhesion G protein-coupled receptor G2)
- Gper1 (G protein-coupled estrogen receptor 1)

Complexes and other annotated entities (2):
- Adrenomedullin receptor AM1 complex: involved in, NAS PMID:21649645
- Adrenomedullin receptor AM2 complex: involved in, NAS PMID:21649645

Further genes annotated to more specific terms (14):
- Adra1a (adrenoceptor alpha 1A)
- Adra1b (adrenoceptor alpha 1B)
- Adra1d (adrenoceptor alpha 1D)
- Dorip1 (dopamine receptor interacting protein 1)
- Drd3 (dopamine receptor D3)
- Gpbar1 (G protein-coupled bile acid receptor 1)
- Gpr101 (G protein-coupled receptor 101)
- Gpr61 (G protein-coupled receptor 61)
- Htr6 (5-hydroxytryptamine receptor 6)
- Htr7 (5-hydroxytryptamine receptor 7)
- Nherf1 (NHERF family PDZ scaffold protein 1)
- Oprm1 (opioid receptor, mu 1)
- Pln (phospholamban)
- Rapgef2 (Rap guanine nucleotide exchange factor 2)
